tcf
Homo sapiens, Harmonizome dataset GeneRIF Biological Term Annotations

Set type: biological term
Association: gene-biological term associations from literature-supported statements describing functions of genes
Measurement: association by literature curation

Genes (16):
- CTNNB1 (catenin beta 1)
- CTNNBIP1 (catenin beta interacting protein 1)
- ELK1 (ETS transcription factor ELK1)
- FOXO4 (forkhead box O4)
- GBP1 (guanylate binding protein 1)
- HNF4A (hepatocyte nuclear factor 4 alpha)
- LETMD1 (LETM1 domain containing 1)
- LGALS3 (galectin 3)
- MAP3K7 (mitogen-activated protein kinase kinase kinase 7)
- MYC (MYC proto-oncogene, bHLH transcription factor)
- PRKG1 (protein kinase cGMP-dependent 1)
- TCF7 (transcription factor 7)
- TCF7L2 (transcription factor 7 like 2)
- TGFB1 (transforming growth factor beta 1)
- WNT1 (Wnt family member 1)
- WNT2 (Wnt family member 2)
